# protein kinase A binding

Organism: Canis lupus familiaris
Source: Gene Ontology annotations
Aspect: molecular function
Evidence codes: IBA biological aspect of ancestor; IEA electronic annotation

Binding to a protein kinase A.

Genes annotated directly: enables, IEA (17):
AKAIN1 AKAP10 AKAP12 AKAP6 AKAP7 CRYBG3 DACT1 DACT2 DACT3 EZR GSKIP LRRK2 MYRIP RARA RPS3 WASF1 WASF2

Genes annotated directly: enables, IBA; IEA (5):
- AKAP11 (A-kinase anchoring protein 11)
- SPHKAP (SPHK1 interactor, AKAP domain containing)
- AKAP17A (A-kinase anchoring protein 17A)
- AKAP4 (A-kinase anchoring protein 4)
- AKAP3 (A-kinase anchoring protein 3)

Further genes annotated to more specific terms (22):
- ACBD3 (acyl-CoA binding domain containing 3)
- AKAP1 (A-kinase anchoring protein 1)
- AKAP14 (A-kinase anchoring protein 14)
- AKAP5 (A-kinase anchoring protein 5)
- AKAP8 (A-kinase anchoring protein 8)
- AKAP9 (A-kinase anchoring protein 9)
- ARFGEF1 (ADP ribosylation factor guanine nucleotide exchange factor 1)
- ARFGEF2 (ADP ribosylation factor guanine nucleotide exchange factor 2)
- CSK (C-terminal Src kinase)
- GSK3A (glycogen synthase kinase 3 alpha)
- GSK3B (glycogen synthase kinase 3 beta)
- KCNQ1 (potassium voltage-gated channel subfamily Q member 1)
- PRKACA (protein kinase cAMP-activated catalytic subunit alpha)
- PRKAR1A (protein kinase cAMP-dependent type I regulatory subunit alpha)
- PRKAR1B (protein kinase cAMP-dependent type I regulatory subunit beta)
- PRKAR2A (protein kinase cAMP-dependent type II regulatory subunit alpha)
- PRKAR2B (protein kinase cAMP-dependent type II regulatory subunit beta)
- PRRC1 (proline rich coiled-coil 1)
- RYR2 (ryanodine receptor 2)
- SMO (smoothened, frizzled class receptor)
- SPATC1L (spermatogenesis and centriole associated 1 like)
- WASF3 (WASP family member 3)

Identifier: GO:0051018
Synonyms: PKA binding
Parent terms: is a protein binding
Child terms with annotated genes: protein kinase A catalytic subunit binding (11); protein kinase A regulatory subunit binding (19)
